# HIVEP3 (HIVEP zinc finger 3)

Organism: Homo sapiens
Source: ChEA3 tissue library, urinary
Content: genes co-expressed with the factor in samples of this tissue

Co-expressed genes (300):
ERVW-2, OR10X1, IGKV3-7, RP11-486B10.4, IGKV3-15, IGHM, IGHJ4, IGHV3-23, IGKV3D-15, RP11-42L13.2, IGLV3-22, CTD-2269E23.3, IGHJ3P, RP11-162O12.1, IGHV1-17, RP11-79J24.1, IGKJ5, IGHV4-34, CH17-224D4.2, IGLV8-61, RP11-335E8.1, IGHV7-40, AC069513.1, RP11-686D22.10, RP11-94P11.3,
IRF4, IGKV1-12, RP11-419C19.3, OR6P1, IGHV1-18, MTND1P11, CH17-262H11.1, RUFY4, IGHV1-67, SUCLA2P2, IGKJ3, E2F3P1, ANKRD36BP2, IGHV4-28, IGLV1-41, GPRASP3P1, CTD-2509G16.1, RP1-164L12.1, GBP5, IGHV1OR15-4, RP11-361C13.1, LAX1, IGHJ6, C1GALT1P3, TENT5C,
SAMD9L, CSF2RB, CXCR2P1, RP11-42L13.3, RP11-613E4.5, VAMP1, IGLJ1, IGHV1-46, ZDHHC4P1, MTND6P5, PDK1, UBD, PGLYRP4, XBP1, FYB1, IGHJ5, IGLV3-1, RP11-638I2.10, ZBP1, IL26, ANKH, POU2AF1, IGKC, AC074290.1, FDCSP,
CD38, HNRNPA1P70, MTRNR2L5, LTF, RP11-114N19.5, MTCYBP3, TRAJ45, RPL7P40, IGHV4-61, XAGE2, IGHV4-39, TRAJ28, RP11-274M17.2, IGLV6-57, POGZ, CXCL9, PRB4, VRK2, RP11-812E19.14, TLR1, IGKV3-11, KEL, TRAJ40, IGHV1-69-2, GOLGA5P1,
AC011155.1, CTHRC1P1, SPINT5P, MTND5P14, CTSS, CIITA, RP13-492C18.2, IL22, EVI2B, IGLV3-21, CASP10, HERC2P10, PRDM1, TNFRSF13B, JCHAIN, IGKV1-5, IGLV2-14, TRAJ26, PARP14, SPINT4, OR51J1, CXCL10, IGHV3-20, AC067945.3, TLR6,
OTULIN, TREML1, RLF, ISG20, RP11-30B1.1, PLEKHS1, ADAMDEC1, KLHL6, COX6CP17, BIN2, FCRL4, MTCO2P11, AC006042.8, IGHV1-24, RP11-797H7.1, NIPBL, MEI1, GBP4, SP100, TRAJ37, MTCO3P11, XAF1, SP140, IKZF3, RAB30,
ETV6, NARS1P2, SNX27, AC023128.2, CTD-2269E23.4, PTPN7, IGHA1, LINC02694, KCNA3, RP13-492C18.1, PATL2, PARP9, AC007919.19, AC073091.2, SLFN12L, CRYGGP, CYTIP, FNBP1, MCL1, IGKV3-20, CCR5, TRAF3IP3, IGKV2-28, FAM32BP, MUC4,
IGLC2, DOCK10, SSX1, RP11-555K2.1, BTK, MTCO1P11, MTND6P18, CD84, ARHGAP30, IGHV3-15, IGHG1, SPIB, TSPY7P, GBP1, RP11-552J9.12, FCHSD2, TRAJ17, RP5-1051D14.2, AC159540.14, RP11-1094M14.8, LAMP3, TRAJ12, TAPBP, TRANK1, RP11-395A23.1,
IGLV2-11, PRDM2, FGD2, NLRC5, PIWIL4, BTN3A3, RICTOR, APOL6, RP11-386I23.1, MTCO2P33, TRAJ13, IL10RA, MTND3P5, SLAMF1, CARINH, LPIN1, JAK3, SMCHD1, OR10R1P, DERL3, CPNE5, IGKV2D-28, MOSPD2, SLAMF6, EPSTI1,
RUBCN, GTSF1, RP13-93L13.1, RP11-46I8.1, OR6S1, OR51M1, IGLJ2, TNFRSF17, RESF1, KCNA2, PIK3CG, ANKRD12, SETX, CASP1P1, RP11-390F10.3, SP110, TRAJ5, SPATA31G1, IGHV2-70, PTAFR, DOCK2, UBE2J1, IGLV3-25, RP11-46B11.2, IGKV4-1,
IRF2, TRDJ4, CTD-2134P3.2, ERC1, NBPF9, IL15, SMAP2, SLC1A4, TRAJ31, KATNBL1P1, MLKL, POU2F2, PLEK, PYHIN1, OAS2, SCML4, ATP5MC2P3, RP11-313J2.1, CD79A, RP11-698E18.1, IL16, NOTCH2NLA, HNRNPA1P68, CTC-209L16.1, RP11-69H7.4,
OR51B8P, CLEC2D, PRRC2C, IGHV3-53, IL2RG, PLEKHG7, LIFR, TLR10, MFSD1P1, PARP8, OR2AL1P, ARHGAP15, STAT2, EIF2AK2, FCRL5, ATXN7, VDAC1P9, TRIT1, SLAMF8, DTX3L, DENND3, LCP2, ITGAL, RP11-820K3.4, CCR1
